Organism: Homo sapiens
Source: ChEA3 tissue library, osteoblast
Content: genes co-expressed with the factor in samples of this tissue

Co-expressed genes (300):
NAPEPLD N4BP1 ATRN ZNF248 PTPN21 TM9SF2 ZNF135 ZNF134 ARMCX2 IQSEC1 EXD2 KIAA0753 MMAA HGSNAT ZKSCAN1 TMED10 CMTR2 TMEM248 ZNF623 DCAF5 FBXO42 ZNF615 C6orf89 ZNF84 FKBP9
GTF2I GPBP1L1 BMPR2 GCC1 FAN1 CDC42BPB KLHDC10 RNF146 PIP4K2B KIAA0232 DNAJC27 FYRD1 NSD3 RP11-295P9.13 GPR107 ZNF112 EIF4G3 ZNF182 SOS1 KBTBD7 ATP6AP2 TMCC1 PRDM2 SAXO4 GLG1
FBN1 HEATR5A CLCN3 SEL1L ZNF418 ZFP28 ZNF671 RALGAPB SYNJ1 TGOLN2 KIRREL1 MARCHF6 CLCC1 SKI TRAPPC11 SUDS3 ZNF491 TMEM260 SH3YL1 ABCA2 ZNF287 ZBTB14 RNF103 SIPA1L1 PIGG
BICRAL ZNF229 ITFG1 MED23 VPS26B ZNF75D TM9SF3 ZNF577 ZNF827 ZNF329 ZNF10 PDPK1 ZNF251 DNAJC16 MBTPS1 ARHGEF10 CCPG1 BRD10 FSTL1 LATS1 ZFP3 ZNF12 CROT ADCY6 ZNF594
AMACR TRPA1 MIA3 MSL1 SLC9A6 ZNF582 BBS12 IFNAR1 SPIN3 AKAP11 DIXDC1 ZKSCAN8 MTDH ZNF449 ZNF132 TSC22D2 LCA5 PDCD6IP PTPRM NBPF12 YAP1 UTP14C FAM8A1 ZFP62 PRKAR1A
SNX19 ZNF224 ZNF181 HSPG2 ZBTB11 SLC9D1 GOLM2 TMEM167B ZFP69 POGZ ZNF41 PLEKHA8 TOR1AIP1 HCFC2 SH3BP5 MEGF9 KRIT1 CYB561D1 NLRX1 CTD-2623N2.3 ZMYND11 SLC39A6 CDC50A ZBTB40 FEM1B
MAP9 TMEM184C RPL5P30 SH3GL1P1 ZNF763 GS1-124K5.10 SP1 FHIP1B TMEM47 SSPN ZNF354C COG3 DMTF1 SGCB CCNT2 TEP1 UBN2 EDEM3 TBC1D20 PHLDB1 TSSK4 WDR26 ZNF404 POLI KLHL9
KIFAP3 BTRC SAMD8 RAD52 SEC24B ZNF302 CLDN18 GPX8 KIDINS220 PCNX1 EFCAB14 ZMAT3 ZNF25 MARF1 GPCPD1 TMEM43 MON2 ZNF879 FPGT TSTD2 CPD FAM120A MAN1A2 TMEM168 LHX4
SLC38A2 ZNF334 PAFAH1B1 ZNF528 BRAF ANO8 CLDN12 TMEM117 ZNF322 LPGAT1 ZNF45 CATSPERE SLC23A2 CRIPAK ZMIZ1 ZNF223 ZNF234 WBP1L ZNF547 OGA EP300 NEO1 ZNF570 NCSTN GLT8D1
ARHGAP21 COPZ2 ZNF514 ELMO2 ATF7 RCOR3 FBXW11P1 INTS3 VPS36 RBM5 DPY19L4 ELP1 ARID4B RNF170 TMX3 ZNF558 KLHL20 LMF1 CASD1 TM9SF4 ADAMTS10 WDR11 TAF1 ARHGEF37 LRRC37A16P
PLEKHM3 NAP1L3 LMBRD1 PRSS23 SETD5 CYP2E1 NFE2L1 SLC30A4 ZFP90 DCAF17 RIMKLB RELCH EIF2AK3 ZNF616 ZNF550 TNRC6A ZNF18 RNF19A LONP2 ZNF605 BACE1 MYLK4 ZNF783 PRMT2 ZNF862
DNAJC10 ERLIN2 TEAD1 PUM1 SLC9B2 ATP8B2 COL8A2 KLHL27 EXT2 PREPL XPOT HEMK2 PCDHB14 PKDREJ TTC14 ATP11B KMT5B LMLN MUM1 ZNF189 ANKRD50 SOS2 ZNF260 KLC1 FEZ1

Transcription factor: ZNF607 (zinc finger protein 607)
